SU-DHL-10
Homo sapiens, Harmonizome dataset Klijn et al., Nat. Biotechnol., 2015 Cell Line Gene Expression Profiles

Set type: cell line
Association: gene-cell line associations by differential expression of gene across cell lines
Measurement: gene expression by RNA-seq

High expression (1641):
SNORD10, MIR616, SNORA53, RUMY2, SNORD119, HPRT1, MIR573, CMC4, RAP2C, SCARNA15, SNORD45A, USP2-AS1, MIR4461, ARRDC3-AS1, SLC25A33, SNORA3B, SNORA27, MIR3682, SNORA1, SNORA48, SNORD102, CD22, LAGE3P1, LOC100506804, MIR3153,
SNORD50A, MYO9A, MIR564, SEC24B-AS1, MIR548D1, MIR548AA1, SNORA5B, RBMX2, SNORD14B, SNORD36C, SNORD21, LOC100289098, ZNF318, ULK4, SNORA41, LEKR1, PGM5P2, SNORA71B, ITGB1BP2, C10orf143, SNORD62B, SNORD46, SNORA20, SNORA9, SNORA5A,
SNORA71A, LOC100129216, MTCP1, GABARAPL2, TIMM23B, SNORD51, HMGA1P4, SMIM20, CTRL, SNORA70, ATP5IF1, SNORD36B, DCAF13P3, SNORA67, EBLN2, RPL10, SNORD14A, POTEJ, PMS2P4, SMG1P2, MIR3620, SNORD50B, SATL1, POTEI, BTBD18,
MIR4742, CAMKMT, LOC100506562, SNORA65, SNORD69, EOLA1, PMS2P9, SNORD42A, C1D, SNORA69, PIN4P1, VCPKMT, SEPSECS-DT, PRPSAP2, ZNF658, CIMIP7, EFCAB5, PMS2CL, PMS2P2, RSRC1, CBY3, SNORA75, SNORD58C, APRG1, HNRNPA1P10,
RNF138P1, CCDC192, CATSPERD, MAP3K7CL, LINC00852, ZBTB14, HVCN1, SCAMP1-AS1, TZMP1, CCZ1, RDM1, PHF6, ZNG1F, MAP1LC3B2, SNORD6, LOC100128164, BTNL9, LOC100287329, SNORD15B, QTMAN, KATNAL2, SNORA13, SNORD20, OGFRP1, TLR1,
LOC341056, SNORD38A, SNORD89, SNORA51, HMGN1, FLJ21408, SLX1A-SULT1A3, PAG1, LINC-PINT, SNORD59B, MSS51, SNORD4A, CRYGS, ACP4, GCHFR, SNORA62, DHFR, MCUB, SNORA71C, SNORA3A, SNORA10, LOC100132352, SNAI3-AS1, SKAP2, ANKRD13A,
MTMR1, SNORD59A, MIR93, UBXN2A, KANSL1-AS1, SLC7A5P1, KATNBL1P6, MIR1226, RMI2, SNORD52, ASB13, SNORD18B, WDR38, TYW1B, SNORA72, LOC648771, SNORA6, CAMK1, H2AC20, NPIPA1, MYADML2, SNORA5C, SNORD42B, HS2ST1, ATP11C,
PTPRCAP, SNORD58A, AMFR, SNORD4B, SNORA52, SNORD68, SNORA66, TSGA10, SLC9A6, FAIM, SNORD19B, SNORD12C, RAP1GDS1, CNTF, LOC285819, SDHAF4, SEL1L3, PNRC2, SNORD19, STAG2, CATSPERE, ACYP2, ZNF800, PPP3CC, STK26,
MIR4707, LOC100129034, SNORD45B, LINC00324, USP50, MIR590, MIR1248, TCAIM, MMGT1, RAD51B, MIOS, LOC256880, VMA21, SNORA56, LOC407835, SNORD18A, MEF2B, STPG4, CELA2B, SNORD100, BORCS8-MEF2B, LINC01431, SNORA2C, GTF2IRD1P1, FBXO4,
CNNM3-DT, INPP5B, CENPH, VAMP7, DNAI7, LOC100652897, PARN, DUSP2, RPA3, DUT, SOS1-IT1, SS18L2, LOC390937, TOMM20L, ARPC5L, EOLA2, UBAC2-AS1, LIPT1, TMEM18, SNORD38B, TTC16, SNORA68, SCARNA10, FMR1-AS1, BCL6,
ZNF837, METTL21A, ZNF18, LOC642361, LOC389247, TSSK4, MCM6, SLC25A41, PMS2P5, EEPD1, CCM2, SULT1A3, ZNF280C, SNORD37, SPDYE3, WHAMM, SRP54-AS1, TAS2R68P, SNORA29, SNORD12B, PVRIG, LOC100291105, BOLA2B, LOC100287497, IRAK1BP1,
FTO-IT1, MTRF1L, STK17B, HDDC2, MIR7-1, RBM38, TMLHE, FCRLB, CHADL, LOC728323, MND1, DUSP28, PRO0611, IDH3G, CCDC122, CFAP20DC, SNHG21, CATIP, RWDD4, SNORD67, MIR1279, SNORA81, PIP4K2A, LRRIQ3, ELF1,
RAB41, CYB5R4, CLEC4A, RAB8B, IDNK, MIR4690, SNORD73A, SNORD84, TMEM183BP, ARHGEF6, DMC1, KCNIP2-AS1, CCT6A2P, RAPGEF5, SUMO1P3, STAC3, HELQ, MBNL3, SNORD101, BNIP2, ZNF487, TTLL13, LOC100293704, RFTN1, GPR75,
LOC100506551, GEMIN2P2, RNA28S5, DRC10, NRGN, EPS15L1, GCNT7, RNF32, GTF2E2, SMAP1, KCTD18, WDPCP, LANCL1, PA2G4P4, FANCD2OS, CD27-AS1, SNORD118, LOC400590, LOC100506518, LOC285074, LOC642441, LOC100133315, SNORD12, THOC7, SPACDR,
GARS1, ZFAND4, SMDT1, FAM185A, CRLF3, NRIP2, SNORA44, STKLD1, FLVCR1-DT, CUX1, FAM133B, SNX31, SLC43A2, SNRPA1, NBPF12, IER2, AIFM1, ZBTB49, NLRP9, MAP4K2, LOC653160, TOLLIP-DT, MAP3K8, RPL15, ELL3,
DYM, WIPF1, ZNF586, KTI12, LOC441242, MAP1LC3B, RBM26-AS1, LOC100130950, SRP14-DT, STK17A, CAMK2D, ENOX2, CCDC25, TPI1P2, VMA22, RBMX, INTS9, LOC100506713, THAP9, LPXN, CCT6A3P, FAM87B, RPS10P7, C15orf62, DMAC2L,
ARIH2OS, LOC730257, MEF2A, TIPARP-AS1, RGS16, TATDN3, SNORD95, KASH5, HCLS1, LOC646021, SNORD65, SCARNA22, CCDC69, CD83, MIR2277, ATP8A1, UTP14A, DMXL1, ZBED3-AS1, PRKAR2A-AS1, SNORA21, MBD2, OSTF1, CD27, SEMA4A,
STX18-AS1, DORIP1, LOC100506014, SNHG15, TAS2R14, HMCES, KLHL10, LOC390806, MTFR2, LOC100093631, SCIMP, GDI2, LAPTM5, KBTBD8, SNORD63, ZNF726, TSLIG1, CTSS, NIN, MATN1, TAFAZZIN, PCED1B, LOC100506922, MIR1291, OGG1,
IFI30, FAM227B, IRAK4, LINC03124, MIR4741, LINC00265, NLRC3, MIR761, LINC00115, SNAP23, SESN2, MIR4426, SDHAF3, FERMT3, SYNE1, RPGRIP1, LINC01023, C1orf220, CATSPER3, ARL5A, RAP1A, EAF2, ZNF26, ZNF638-IT1, RAD51,
RABL2B, SNORA8, ELP4, SNORD18C, KLRG1, EPCIP-AS1, PALD1, LRRC39, C21orf91-OT1, PPA1, NUP88, OCLM, BCAS4, SFT2D1, SCARNA9, NACA2, MIR25, LIMD2, CDK14, LCK, MAP4K1, SNORA63, RASA4CP, VRK1, CCNQ,
ARPC2, PP2D1, N4BP2L2-IT2, FGF7P3, TRA2A, PTPN18, SNORD2, TREX2, RCBTB2, KIF9-AS1, PDE6D, BTG1, HOXA-AS3, KIAA1143, MTND2P28, ST6GAL1, SEPTIN1, MIR4712, MIR4315-2, DNAJC10, RPL23P8, LOC283693, PHF11, USP2, TSPAN33,
TAOK3, SNORA23, N4BP3, LOC643387, KIAA1328, SLX1A, CHIC2, SNORA26, HDAC1, FAHD2B, LOC440600, AGBL3, BICRAL, FLJ44635, PRORSD1P, SNORD83A, HADH, IMMP2L, CD79A, HCST, MIR3654, SNORA60, LCP1, PMPCB, CYFIP2,
USP30-AS1, RBM45, SNORA7A, S1PR2, UBOX5-AS1, MMADHC, STAG3L2, MIR4687, EP400P1, USP6NL, SNORA24, SERPINB9, GON7, INTS6-AS1, FHIT, LOC100128361, ITGB3BP, HLA-DOB, CLUL1, SNORA50A, PPHLN1, AKIRIN2, SRSF7, UBALD2, SLC6A16,
GTPBP6, ANKRD44, CCNT2-AS1, TMED8, COX7A2L, LOC100507250, HADHA, PMS2P1, SLC25A4, CCNDBP1, LOC400099, MIR4722, CD160, ARHGAP44, HAUS1, RABL2A, ZSCAN16-AS1, SNORA73B, TRIM52-AS1, SYCE1L, RPL21, MOB1A, TAPT1-AS1, GMDS-DT, MUSTN1,
RPS3A, COMMD8, TLR9, BFSP2, VBP1, ASMTL-AS1, SLC71A3P, EDEM1, TCEA1, LOC554249, CDKL3, LRP2BP, MKNK2, FBXO33, DARS1, SLC25A23, SNORD35A, MEIG1, MIR4258, C17orf100, BTF3, LOC100289511, MFHAS1, PPIA, EIF4EBP3,
EIF5AL1, PILRA, CHD1L, RPIA, RPL18A, RAB30, SPCS3, INE1, C16orf86, DBF4, H2AZ1, ZNF75D, TRMT10B, PSMD6-AS2, CBX3P2, LOC100507564, L3MBTL2, MATN1-AS1, RPL19P12, LOC283038, LOC283788, IZUMO4, THUMPD2, CENPP, TNFRSF13C,
LOC100506023, LTB, RAD9B, EIF4H, BPNT1, PDE6B, LOC100506473, NRL, COA1, ATG7, PRIMPOL, ZBTB2, ALG1L2, SMIM19, LOC100133331, RASGRP1, LOC283588, MPLKIP, MIR106B, RABGEF1, SNORA64, MIR600, SNORA33, ACADM, EEF1AKMT1,
MOB3A, MIR4775, PITPNA-AS1, IGBP1, MIDEAS, WHAMMP1, CYRIB, CDCA7, DNAJC12, ACSBG2, EEF1B2, KCNMB4, LRRC70, B3GAT2, ANKRD13C-DT, LOC100507306, IMPDH2, C16orf95, RPS8, PPP5D1P, VGLL4, VAMP2, RSL24D1, RPS18, SNORD55,
POLR1D, GINS2, REL, ITGB2, ZXDA, SNHG4, SNORD83B, H4C3, SLC25A42, GNA13, TRANK1, NFKBID, SNX10, DYNLT4, YEATS4, FAM107B, SNORA4, H1-4, SHLD1, LYRM7, CACNB4, FLJ37035, LOC100289495, ITSN2, ESR2,
HAUS7, WDR41, DKC1, NACA4P, MTHFD1L, POT1, RPL7, HERC3, LYRM1, RBAK-RBAKDN, CTH, UBL7-DT, SOAT2, LSM6, EIF3CL, LOC257396, STRBP, LOC100507546, LOC100507071, XPA, PUS10, MIR4271, TMEM256, RPL23AP7, ZNF277,
SWAP70, YWHAH-AS1, TP53TG1, TAF4B, CORO1A, GGA2, CPM, TBC1D22A, DLEU2L, FAM184A, PPP1R2B, KTN1-AS1, C3orf49, YWHAEP1, TRIM34, SNORD139, GTF2H2C_2, CSRNP1, GTF2H2, CFAP58, NT5M, ZNF581, SMIM45, LAT2, LOC100289561,
FAM156A, MIR4751, TBPL1, LOC100507554, SMG1P5, METTL25, LOC100287015, UQCRBP1, GSTZ1, PRDM10, LOC100506083, ERCC8, MT-TM, MIR4700, KCNIP2, PPP3CB, PNLDC1, TAF1A-AS1, DPH6-DT, TASOR, ORC1, RABGAP1L, SNORD15A, ING3, C4orf33,
LOC100506486, PDCD4-AS1, RNF5P1, SPDYA, CCDC28A, ANKAR, APOBEC2, MT-TW, RAB28, HAUS4, FOXO1, HECA, SLC12A2-DT, SMG1P7, ZNF782, TPCN1, RHOBTB2, MIR1244-1, PTCD2, PAIP2, RBAKDN, MT-TS1, LOC100505716, RPL29, INPP5K,
NKAPP1, LASP1NB, AKAP13, LOC100130856, SWSAP1, ARHGAP11B, DYNLT2B, ABI1, MTMR12, DUS4L, PIGP, SNRPA, CAMLG, MGC15705, WASH7P, KRABD5, SLC25A38, DTX2P1-UPK3BP1-PMS2P11, SLC26A5, DCK, PRKCH, THOC3, ACRV1, ARPC3, HDHD2,
HMG20A, RPSAP9, NDUFAF7, SMARCB1, PPP1CC, GIT2, SNHG9, MCCD1, PRIM1, SLC25A27, APOM, GATM, RHOA, PCLAF, FAM81A, MIR3651, AANAT, LAMTOR4, MED30, ZNF213-AS1, GPHRA, SLC43A1, SNORD81, LOC100506472, CCNB2,
PPP2R3C, STK38L, DBNL, ADORA2A-AS1, MASP2, SIGLEC10, DENND1B, CD37, SEC14L1P1, NEK9, SMG1P1, ACAP1, RTN4IP1, ANKLE1, NEIL1, ASNS, CD72, ZBTB1, PSMA2, ZNF138, CDNF, SLBP, NOA1, EPC1, DICER1-AS1,
MT-TG, H3C2, RPL13, ITGAL, FMO4, LOC649330, SNORA73A, TMEM116, PRKACB, TERF2IP, CCDC138, GPSM3, NSUN5P2, MIR1227, PER2, MAP3K7, EPM2A, RASGRP3, NRN1L, HASPIN, HNRNPCL1, UMAD1, RBM15, TEC, SMPDL3A,
STX8, TPGS2, CD74, SNORD45C, C1QL3, UBL4A, RAMAC, NFKB1, DIS3L, LOC100506302, UBE3D, MT-TT, ST20, CBFB, PMS2P3, LOC100130746, UPRT, OLMALINC, ATP5F1EP2, NT5C3A, ARR3, YBX1, GAS6-AS1, RBM48, DEPDC4,
DENND6B, SNORD30, NAP1L1, TOB1-AS1, SP140, DAZAP1, LINC00957, ACTR2, AMZ2, TBR1, HSPA14, TRAPPC6A, NHLRC4, TBC1D5, DHRS4L1, DYNLT2, UBE2J1, SLC25A14, RPL19, PXK, FAM186B, METTL15, ASF1B, LOC100507599, INCA1,
UBXN11, PABIR3, GMIP, INKA1, HLA-DMB, MTHFD2L, CHCHD2, SNORA57, UQCRHL, MARCHF8, THUMPD3-AS1, LOC643770, CYB561A3, LACC1, NUP42, C9orf43, ZNF84, GINS3, RHBDD1, RPS29, SNORD48, HIVEP3, CARD8-AS1, ARHGEF7, MGC16275,
UIMC1, FOXP3, OVOL3, OXCT1, AFMID, TNFAIP8L2-SCNM1, CDPF1, PRDM10-DT, MYL5, RPS5, WDR88, EBLN3P, FUNDC2, RBM44, SLC25A32, ATF5, RPL34, TBC1D10C, C3orf62, METAP2, YAF2, JMJD1C, YBX3P1, MZT2A, ADAP2,
ZBTB24, MIR4800, IKBKE-AS1, TCEANC, SNORD99, SPATA24, RPL32, SGPP1, KHDC1, PMAIP1, ATE1, PIPSL, SLC1A1, ENTPD3-AS1, TRIB3, ALDH5A1, MTRF1, NEK8, DTNBP1, ZNF273, CARF, ZRANB3, EFCAB14-AS1, ST20-AS1, TMOD4,
PAXIP1-AS2, HSD17B7, CIMAP2, MIR943, SNORD16, LOC100506544, PABPC3, STARD7-AS1, SCNM1, WDR76, ZCCHC7, MAP2K5, MAPRE2, TMEM60, MIRLET7D, C22orf15, LINC00467, CCNG2, RPSA, SNORA18, TFEB, KCNK7, BZW2, GCSAM, C1orf162,
LOC644936, PHACTR1, ZBTB25, P2RX5, RHCE, IDI1, SCARNA27, URB1-DT, ABCG5, TARS2, MATR3, RAB35, LOC286367, C8orf44, CPNE5, CATSPER2P1, SNORD78, HTR2B, SMIM26, GPCPD1, PPP2R5C, NOTCH4, HSD17B6, TBC1D1, SKOR1,
LOC100287944, ZNF275, PMS2, SNORD1A, STK10, H2AC12, DIMT1, MIR3198-2, LOC644794, LOC100505951, NUS1, MMAB, CCDC28B, LOC100506071, SNORD27, RPL36, EGR1, ANXA2R, VPS13A-AS1, ZNF669, MIR4685, LOC100506286, EML2-AS1, H2BC13, CDKL1,
HPF1, DRAM2, LOC644762, SNORA55, LSM12, POU5F1, PARP16, ZNF674-AS1, IL4I1, LOC90834, NUDT1, RELB, SMG1P3, LOC100130172, LOC644961, DNAH11, PYCR1, TUBB1, NDUFA13, ADPRM, CXorf38, SLC27A5, DGUOK, FRG1, TOR3A,
CATSPER2, TNFRSF10A-DT, NPIPB5, NCKAP1L, H3-3A, FBXO41, GMEB1, TXNRD3, PKD2L2, YARS1, OLA1, FOXN3, DNAJC8, ACMSD, TMSB4X, NUDT7, TBCC, COQ2, ATF4, AMZ2P1, LOC100506354, HNRNPDL, ZNF490, MCL1, RPL39,
CCDC73, TCTN1, ELF4, ZNF383, DENND4A, CDCA7L, SHOC2, RPL4, SYNGR2, CYP2D7, ASMTL, EIF3IP1, RMDN1, SNORD32A, SPCS2P4, SNORA25, TMEM187, TMEM42, DOK3, UXT, NSMCE4A, C21orf91, CD99P1, EIF3L, ZNF430,
SNHG19, COMMD6, SNRPD1, DPH5, LINC01003, LAGE3, FAM114A2, AKNA, CXCR5, RPS15A, LOC100505932, LIPE, LPAR5, ABRAXAS1, SPAG16, DENND10, SNORD77, DLG5-AS1, PLEKHA2, PHKG1, BMF, ACTR3, LOC645513, WDSUB1, PEX39,
C12orf75, RPS28, LOC100130691, SLC15A3, ABCA15P, WASHC1, SNORD110, CCDC59, PTENP1, CNOT10, LINC00471, MOAP1, DDIT3, TVP23A, NIPA2, NARF-IT1, NSA2, MRPS27, DNAH6, RPS9, PLCG2, OMA1, NME9, NRF1, TRIM69,
ARHGAP4, LINC00339, USF2, RRM2, SNORD57, LOC100507634, CPSF3, GCH1, SNORD35B, CASP9, ANAPC10, LOC100505771, NOB1, LOC100507501, NUDCD2, MIR4667, SNX25, SNORD5, CDC42SE2, CHEK2, MGC72080, LOC100506674, LOC100630918, FBXL13, NACA,
ST7-OT4, RPP38-DT, TIPARP, CDT1, ZCWPW1, UBE2R2, TMC8, EIF3F, MGAT3, PSMG2, LOC100130331, IL10RB-DT, TRMT10A, DDX28, ETFDH, SH2B2, RPL13AP5, SNORA59A, LYPLAL1, MRPS31, MACO1, ADD3-AS1, RPL28, SNORD94, QRSL1,
SNORD26, MIR4754, GNRH1, NOPCHAP1, KCNIP4, PTEN, LSM14A, SELENOH, PYROXD1, PHKA2-AS1, MAK, CCDC167, SELENOT, UBE2D3, MIR4658, LOC401127, SLC25A40, NIFK, SCOC-AS1, TMEM131L, TRAF3IP2-AS1, IKZF5, SRSF5, MIR4453, ZNF763,
MIR4657, MIR877, SMIM11, RPL35, AGTPBP1, CSK, MARCHF1, LOC100506248, ECT2L, LSM5, SNORD103B, SNORA84, YBEY, LOC100506124, IDI2, RPL23A, WEE1, GTSE1-DT, CMC1, IDI2-AS1, PTAFR, ATP8B5P, LOC100652972, LINC01126, TLK1,
PPM1K, LOC100288842, BABAM2-AS1, ANP32AP1, PSTK, ORAI2, FLJ13224, COP1, METTL8, BRCC3, USP45, SLC16A1-AS1, MTRNR2L1, LOC100507670, NFYC-AS1, DDX39A, SNORA40, ZNF561-AS1, CIAO2A, TMEM161B-DT, PSMB10, C1orf50, CCT6B, SNORD33, UBE2N,
GPLD1, RUMY1, MRPS21, CNOT6L, SNORD96A, GTF2H2C, TMEM218, GABPB2, PDE4C, LOC100129781, COXFA4L2, EML6, PPP2R3B, TLR6, TRAPPC2, NSUN5P1, ACTR3B, KIAA0825, ZFAT-AS1, XRCC4, MT-TN, FAM76A, ZKSCAN4, TANK, AMY2B,
STIM2, LOC100506538, LPIN1, SLC12A5, ZFAND6, KIF4B, RPS6, ITGB7, GHRL, POLR2J2, WAS, HDHD5, CCDC17, CCNC, LOC645405, THAP12, KMT2E-AS1, MRPS18C, TRAK1, EIF3E, SLC35D1, MBLAC1, POU2F2, ANKRD53, ZNF169,
SCLT1, CFAP221, GRIK1, DLG2, POLR2D, SEPTIN7, DENND6A, LRRK1, COCH, ZFP69, TIFA, RPAP3, MSH6, ANKS1B, KHDRBS1, RNU2-1, SLC60A1, MIR4723, RNU2-2, EXOG, LOC100270804, CCNB1IP1, TEX22, SLC25A17, TMEM209,
PRKRIP1, SCARNA12, MIR1909, LOC100508329, KANK3, SPIN2B, HAUS2, ANP32E, BCL7B, DCLRE1C, POLR3GL, LUZP6, MTPN, GRK3, ATXN10, TESK2, ANGPTL6, RB1, CARMIL2, RASSF2, TXNDC16, LAMB2P1, SNORD58B, ADM5, DNASE1,
SNORA31, CUL1, PABIR2, RPL11, CREM, GCNA, CAPZA1, RPL10A, CPEB3, PLEKHF2, LOC100506753, EEF1A1, LSMEM1, PIAS2, SPCS2, LOC653739, DCPH1, EMD, SNORD25, RASA2, CENPU, SEPTIN7P2, SMAP2, NIPSNAP3A, CLEC2D,
MCMDC2, MIR4263, TFB1M, LOC339666, RPL14, TRAPPC13, LOC100288846, LOC100129215, LINC00641, RSL1D1, ANP32A-IT1, RPL5, ACAP2, LINC00526, ARPC4-TTLL3, RSPH4A, ELK4, LOC100506379, LOC100630923, FDFT1, MIR1244-2, CCZ1B, ATG3, NSDHL, MT-TI,
KYAT3, PFN4, ICAM3, TBX10, SAAL1, MT-TK, SHMT2, PPP1R15A, RNF139, NDUFB2, IKBKG, WTAP, EXOSC5, MYO1H, KDM4D, ACSF3, TMEM225B, EIF1B-AS1, BMS1P20, HARBI1, COX17, NAT1, FOSB, RAB3GAP1, IDH1-AS1,
IQCH-AS1, SETDB2, NEK6, MYO1G, SCARNA2, OARD1, TSC22D3, APIP, POLA1, SNORD24, ZNG1A, EZH2, MLH1, SREK1IP1, HINT1, DNAJC9-AS1, TSC22D4, CYTOR, PIK3AP1, RUSC1-AS1, PHYKPL, MYBPC3, INSIG1, MIR4793, LSM8,
RCHY1, DTD2, ARRDC2, SLC25A26, GSTK1, UPK3BL1, SLC25A5-AS1, SNX5, HNRNPC, ZNF85, ZHX2, ARL13A, SNHG17, MIR4750, PDK1, EPS15, FAF1, GMCL1, RPLP1, BCL7A, SORL1, CEBPZOS, LOC100505991, TAF12, ACAT2,
SLC25A5, LOC100134091, SNORD87, GNRHR, RPL31, ENO4, NIFK-AS1, KLRA1P, SNORD31, SH3KBP1, GNPDA2, PGBD4, MIR922, SNORD103A, MCCC1, C14orf93, LOC100506548, MITD1, GPER1, PPM1N, ANP32B, NLRC4, ASB14, AKAP17A, HSDL2-AS1,
MTM1, MT-TQ, ZNF296, RAB4B, GOT2, NLK, TOMM5, RAC2, IDS, RMND5A, C15orf61, SLC2A5, EVL, BICDL3P, PRDM2, SRSF6
